# Fuhrmann syndrome

Organism: Homo sapiens
Source: Alliance of Genome Resources disease annotations
Evidence codes: IAGP association of genotype and phenotype; IEA electronic annotation

A bone development disease that is characterized by bowing of the femora, aplasia or hypoplasia of the fibulae and poly-, oligo-, and syndactyly that has material basis in autosomal recessive inheritance of homozygous mutation in the Wnt family member 7A (WNT7A) gene on chromosome 3p25.

Associated genes (1):
- WNT7A (Wnt family member 7A): implicated, IAGP | implicated via orthology, IEA based on Wnt7a (Mmu)

Identifier: DOID:0090067
Synonyms: FIBULAR APLASIA OR HYPOPLASIA, FEMORAL BOWING AND POLY-, SYN-, AND OLIGODACTYLY
Parent terms: is a autosomal recessive disease; is a bone development disease; is a syndrome; is a Congenital Foot Deformities; is a Congenital Hand Deformities
